GO term: microtubule organizing center organization
Species: Rattus norvegicus
Database: Gene Ontology annotations
Description: A process that is carried out at the cellular level which results in the assembly, arrangement of constituent parts, or disassembly of a microtubule organizing center, a structure from which microtubules grow.
Identifier: GO:0031023
Synonyms: microtubule organising center organisation
Parent terms: is a microtubule-based process; is a cellular component organization; part of microtubule cytoskeleton organization
Child terms with annotated genes: centrosome cycle (89); ciliary basal body organization (6); centriole assembly (28)
Aspect: biological process
Evidence codes: IBA biological aspect of ancestor; IEA electronic annotation; ISO sequence orthology; ISS sequence or structural similarity

Genes annotated directly (12):
- Bcl2l10 (Bcl2-like 10): involved in, ISS; ISO
- Cdk5rap2 (CDK5 regulatory subunit associated protein 2): involved in, ISS; IEA; ISO
- Clasp1 (cytoplasmic linker associated protein 1): involved in, ISO
- Clasp2 (cytoplasmic linker associated protein 2): involved in, ISS; ISO
- Gcc2 (GRIP and coiled-coil domain containing 2): involved in, ISS; ISO
- Haus2 (HAUS augmin like complex subunit 2): involved in, IEA
- Haus7 (HAUS augmin-like complex, subunit 7): involved in, IBA
- Nde1 (nudE neurodevelopment protein 1): involved in, IEA; ISO
- Pafah1b1 (platelet-activating factor acetylhydrolase 1b, regulatory subunit 1): involved in, IEA; ISO
- Patj (PATJ, crumbs cell polarity complex component): involved in, ISO
- Sdccag8 (SHH signaling and ciliogenesis regulator SDCCAG8): acts upstream of or within, ISO
- Stil (STIL, centriolar assembly protein): involved in, IBA

Further genes annotated to more specific terms (91):
Cep192, Deup1, Usp33, Nek2, Cdk2, Crocc, Haus3, Chd3, Chordc1, Mcidas, Bnip2, Kiaa1614, Odf2, Ccdc57, Dctn1, Nup62, Ppp1r12a, Bbs4, Ssx2ip, Dnm2, Pard6a, Ccp110, Npm1, Ccdc183, Brsk1,
Haus8, Foxj1, Arhgef10, Slc16a1, Haus1, Uxt, Fes, Sass6, Dzip1, 4933427D14Rikl, Poc1b, Hepacam2, Haus5, Ccdc78, Fbxo30, Ndc80, Cep250, Cntrob, Brca2, Pclaf, Kif11, Cep135, Poc5, Plk1, Sac3d1,
Uvrag, Tuba1a, Cpap, Rock2, Arl2, Haus6, Cetn2, Itgb1bp2, Pard6b, Cep68, Kif3a, Cep72, Ccdc42, Brca1, Haus4, Sgo1, Ndel1, Aurka, Cep85, Ckap5, Cep63, Cep295, Nin, Pde4dip, Ctnnb1,
Pcm1, Cep44, C2cd3, Gadd45a, Xrcc2, Plk4, Kif15, Golga2, Wdr62, Cep120, Poln, Cntln, Rbm14, Ulk4, Ccdc61, Cetn4
